Disease: bile duct cancer
Species: Homo sapiens
Database: Rat Genome Database disease ontology annotations
Description: A biliary tract cancer that is located in the bile duct.
Identifier: DOID:4606
Synonyms: bile duct cancers; bile duct tumor; Ca extrahepatic bile ducts; cancer of bile duct; cancer of the bile duct; malignant neoplasm of the extrahepatic bile duct
Parent terms: is a biliary tract cancer; is a Bile Duct Neoplasms
Child terms with annotated genes: bile duct carcinoma (2430)
Further genes annotated only to more specific terms: 2427
Evidence codes: IAGP association of genotype and phenotype; IEP expression pattern

Genes annotated directly (8):
- MIR31 (microRNA 31): exacerbates, IEP PMID:29860474
- PALB2 (partner and localizer of BRCA2): IAGP from ClinVar PMID:25741868
- PKD1 (polycystin 1, transient receptor potential channel interacting): IAGP from ClinVar; IAGP from ClinVar PMID:12007219
- APOB (apolipoprotein B): susceptibility, IAGP PMID:18296645
- MSH2 (mutS homolog 2): IAGP from ClinVar PMID:25741868
- APOE (apolipoprotein E): susceptibility, IAGP PMID:18296645
- ATM (ATM serine/threonine kinase): IAGP from ClinVar PMID:11849780
- TJP1 (tight junction protein 1): IEP PMID:19184677
